# HOG1 (mitogen-activated protein kinase HOG1)

Organism: Saccharomyces cerevisiae
Source: TFLink, small-scale evidence

Targets (1):
- AFT1 (DNA-binding transcription factor AFT1): tag visualisation by enzyme assay [Yeastract]; PMID 29032057, 24170807
